plasma membrane repair
Rattus norvegicus, Gene Ontology annotations

The resealing of a cell plasma membrane after cellular wounding due to, for instance, mechanical stress.

Identifier: GO:0001778
Parent terms: is a plasma membrane organization; part of wound healing
Aspect: biological process
Evidence codes: IDA direct assay; IEA electronic annotation; ISO sequence orthology; ISS sequence or structural similarity

Genes annotated directly (7):
- Arl8b (ARF like GTPase 8B): involved in, ISS; IEA; ISO
- Cav3 (caveolin 3): acts upstream of or within, ISO
- Dysf (dysferlin): acts upstream of or within, ISO | involved in, IEA; ISO
- Myh10 (myosin heavy chain 10): acts upstream of or within, ISO
- Myh9 (myosin, heavy chain 9): acts upstream of or within, ISO | involved in, ISO
- Syt7 (synaptotagmin 7): acts upstream of or within, ISO | involved in, IDA PMID:11511344; IEA
- Trim72 (tripartite motif containing 72): acts upstream of or within, ISO | involved in, ISS; IEA; ISO

Genes annotated directly: involved in, ISO (10):
- Chmp4c (charged multivesicular body protein 4C)
- Fer1l5 (fer-1-like family member 5)
- Chmp2b (charged multivesicular body protein 2B)
- Chmp2a (charged multivesicular body protein 2A)
- Ube2m (ubiquitin-conjugating enzyme E2M)
- Chmp4b (charged multivesicular body protein 4B)
- Rab3a (RAB3A, member RAS oncogene family)
- Chmp1b (charged multivesicular body protein 1B)
- Sytl4 (synaptotagmin-like 4)
- Syt11 (synaptotagmin 11)

Genes annotated directly: involved in, IEA; ISO (8):
Ano5 Chmp1a Chmp3 Chmp5 Chmp6 Chmp7 Myof Smpd1
